anatomical structure morphogenesis
Mus musculus, Gene Ontology annotations

The process in which anatomical structures are generated and organized. Morphogenesis pertains to the creation of form.

Identifier: GO:0009653
Synonyms: anatomical structure organization; morphogenesis
Parent terms: is a developmental process; part of anatomical structure development
Child terms with annotated genes: cell morphogenesis (823); morphogenesis of a branching structure (218); lymphangiogenesis (16); lens morphogenesis in camera-type eye (29); cardiogenic plate morphogenesis (1); membranous septum morphogenesis (10); outflow tract morphogenesis (88); endocardium morphogenesis (7); heart valve morphogenesis (57); cardiac chamber morphogenesis (155); establishment of tissue polarity (30); foregut morphogenesis (12); hindgut morphogenesis (9); post-embryonic animal morphogenesis (11); animal organ morphogenesis (1116); body morphogenesis (59); central nervous system morphogenesis (4); hindbrain morphogenesis (66); cerebellum morphogenesis (62); rhombomere morphogenesis (3); cranial nerve morphogenesis (31); cerebellar granular layer morphogenesis (15); cerebellar molecular layer morphogenesis (2); cerebellar Purkinje cell layer morphogenesis (25); cerebellar cortex morphogenesis (52); hair follicle morphogenesis (40); appendage morphogenesis (182); tube morphogenesis (731); ascending aorta morphogenesis (4); foramen ovale closure (2); limb joint morphogenesis (8); lymph vessel morphogenesis (18); umbilical cord morphogenesis (2); post-anal tail morphogenesis (28); anatomical structure arrangement (22); establishment of anatomical structure orientation (3); embryonic morphogenesis (676); anatomical structure formation involved in morphogenesis (990); tissue morphogenesis (702); diencephalon morphogenesis (6); forebrain morphogenesis (18); adenohypophysis morphogenesis (1); cell projection morphogenesis (568); anatomical structure regression (19); retina morphogenesis in camera-type eye (86); head morphogenesis (48); face morphogenesis (41); cardiac septum morphogenesis (86); lung lobe morphogenesis (9); developmental growth involved in morphogenesis (164); apoptotic process involved in morphogenesis (18); nipple morphogenesis (2); prostate gland stromal morphogenesis (3); iris morphogenesis (7); ciliary body morphogenesis (5); fungiform papilla morphogenesis (6); retina vasculature morphogenesis in camera-type eye (11); cerebellum vasculature morphogenesis (1); trabecula morphogenesis (50); renal system vasculature morphogenesis (8)
Aspect: biological process
Further genes annotated only to more specific terms: 2343
Evidence codes: IBA biological aspect of ancestor; IEA electronic annotation; IGI genetic interaction; IMP mutant phenotype; ISO sequence orthology; TAS traceable author statement

Genes annotated directly (18):
- Ret (ret proto-oncogene): acts upstream of or within, TAS PMID:11731455
- Htt (huntingtin): acts upstream of or within, IMP PMID:16109169
- Gfra1 (glial cell line derived neurotrophic factor family receptor alpha 1): acts upstream of or within, TAS PMID:11731455
- Foxa2 (forkhead box A2): acts upstream of or within, IGI with Gsc PMID:9226455 | involved in, IBA
- Dchs1 (dachsous cadherin related 1): involved in, IMP (part of mitral valve morphogenesis; results in morphogenesis of mitral valve leaflet) PMID:26258302
- Hoxa13 (homeobox A13): acts upstream of or within, IMP PMID:12783783
- Ereg (epiregulin): involved in, TAS PMID:9337852
- Hoxc13 (homeobox C13): acts upstream of or within, IMP PMID:9420327
- Onecut2 (one cut domain, family member 2): acts upstream of or within, IMP PMID:16103213
- Lhx1 (LIM homeobox protein 1): acts upstream of or within, IMP PMID:10328927; IMP PMID:15930111; IMP (results in morphogenesis of node) PMID:26494787
- Onecut1 (one cut domain, family member 1): acts upstream of or within, IMP PMID:16103213
- Pdgfra (platelet derived growth factor receptor, alpha polypeptide): acts upstream of or within, IMP PMID:15543606
- Elf3 (E74-like factor 3): acts upstream of or within, IMP PMID:11984530
- Pitx2 (paired-like homeodomain transcription factor 2): acts upstream of or within, IMP PMID:10499585 | involved in, IBA
- Hoxb1 (homeobox B1): acts upstream of or within, IGI with Hoxa1 PMID:10529420
- Gsc (goosecoid homeobox): acts upstream of or within, IGI with Foxa2 PMID:9226455
- Hoxa1 (homeobox A1): acts upstream of or within, IGI with Hoxb1 PMID:10529420 | involved in, ISO
- T (brachyury, T-box transcription factor T): acts upstream of or within, IMP PMID:16835439

Genes annotated directly: involved in, IEA (40):
- Fat1 (FAT atypical cadherin 1)
- Fscn2 (fascin actin-bundling protein 2)
- Ece1 (endothelin converting enzyme 1)
- Emx1 (empty spiracles homeobox 1)
- Fbn1 (fibrillin 1)
- Bsg (basigin)
- Col18a1 (collagen, type XVIII, alpha 1)
- Sema4d (sema domain, immunoglobulin domain (Ig), transmembrane domain (TM) and short cytoplasmic domain, (semaphorin) 4D)
- Vax1 (ventral anterior homeobox 1)
- Col6a1 (collagen, type VI, alpha 1)
- Noto (notochord homeobox)
- Garin3 (golgi associated RAB2 interactor 3)
- Sema7a (sema domain, immunoglobulin domain (Ig), and GPI membrane anchor, (semaphorin) 7A)
- Cdc42 (cell division cycle 42)
- Garin5b (golgi associated RAB2 interactor family member 5B)
- Tbx1 (T-box 1)
- Obox8 (oocyte specific homeobox 8)
- Csf1r (colony stimulating factor 1 receptor)
- Garin2 (golgi associated RAB2 interactor 2)
- Sema3c (sema domain, immunoglobulin domain (Ig), short basic domain, secreted, (semaphorin) 3C)
- Rab23 (RAB23, member RAS oncogene family)
- Klhl12 (kelch-like 12)
- Garin1b (golgi associated RAB2 interactor 1B)
- Emx2 (empty spiracles homeobox 2)
- Tbx6 (T-box 6)
- Garin1a (golgi associated RAB2 interactor 1A)
- Vax2 (ventral anterior homeobox 2)
- Sema4g (sema domain, immunoglobulin domain (Ig), transmembrane domain (TM) and short cytoplasmic domain, (semaphorin) 4G)
- Ptprj (protein tyrosine phosphatase receptor type J)
- Ttc8 (tetratricopeptide repeat domain 8)
- Ilk (integrin linked kinase)
- Fgf3 (fibroblast growth factor 3)
- Pax6 (paired box 6)
- Garin4 (golgi associated RAB2 interactor family member 4)
- Plxna2 (plexin A2)
- Sema4c (sema domain, immunoglobulin domain (Ig), transmembrane domain (TM) and short cytoplasmic domain, (semaphorin) 4C)
- Tbx10 (T-box 10)
- Garin5a (golgi associated RAB2 interactor 5A)
- Lrp4 (low density lipoprotein receptor-related protein 4)
- Lrrk2 (leucine-rich repeat kinase 2)

Genes annotated directly: involved in, IBA (32):
Ankrd11, Smad5, Foxc2, Foxi1, Smad4, Foxd3, Smad3, Foxa3, Smad1, Foxa1, Pitx1, Smad7, Foxl2, Foxd1, Foxb2, Smad9, Foxi2, Atoh8, Foxe3, Armc5, Smad6, Foxl3, Foxd2, Foxq1, Foxb1,
Foxc1, Foxs1, Foxe1, Pitx3, Foxd4, Smad2, Foxl1
